Organism: Homo sapiens
Source: Harmonizome dataset HMDB Metabolites of Enzymes
Set type: metabolite
Association: protein-metabolite associations by manual literature curation
Measurement: association by literature curation

Genes (34):
- DGAT1 (diacylglycerol O-acyltransferase 1)
- PNLIPRP1 (pancreatic lipase related protein 1)
- LIPE (lipase E, hormone sensitive type)
- MOGAT1 (monoacylglycerol O-acyltransferase 1)
- APOB (apolipoprotein B)
- APOC3 (apolipoprotein C3)
- APOA1 (apolipoprotein A1)
- SLC27A1 (solute carrier family 27 member 1)
- LIPF (lipase F, gastric type)
- MGLL (monoglyceride lipase)
- CD36 (CD36 molecule (CD36 blood group))
- CEL (carboxyl ester lipase)
- LIPC (lipase C, hepatic type)
- LPL (lipoprotein lipase)
- MTTP (microsomal triglyceride transfer protein)
- DGAT2 (diacylglycerol O-acyltransferase 2)
- CPT2 (carnitine palmitoyltransferase 2)
- APOA5 (apolipoprotein A5)
- PNLIPRP2 (pancreatic lipase related protein 2 (gene/pseudogene))
- CETP (cholesteryl ester transfer protein)
- PLB1 (phospholipase B1)
- LIPA (lipase A, lysosomal acid type)
- PNPLA3 (patatin like domain 3, 1-acylglycerol-3-phosphate O-acyltransferase)
- PNPLA4 (patatin like domain 4, phospholipase and triacylglycerol lipase)
- CES1 (carboxylesterase 1)
- MOGAT3 (monoacylglycerol O-acyltransferase 3)
- CPT1B (carnitine palmitoyltransferase 1B)
- CPT1A (carnitine palmitoyltransferase 1A)
- LIPG (lipase G, endothelial type)
- APOE (apolipoprotein E)
- P4HB (prolyl 4-hydroxylase subunit beta)
- PNLIP (pancreatic lipase)
- MOGAT2 (monoacylglycerol O-acyltransferase 2)
- APOA4 (apolipoprotein A4)

Gene set: TG(16:0/18:4(6Z,9Z,12Z,15Z)/18:3(9Z,12Z,15Z))
Link: http://www.hmdb.ca/metabolites/HMDB44522
